Organism: Mus musculus
Source: TransmiR v3, ChIP-seq

Level 1: binding at a predicted promoter (218):
mmu-mir-9718, mmu-mir-7091, mmu-mir-12181, mmu-mir-92a-1, mmu-mir-203b, mmu-mir-7019, mmu-mir-7054, mmu-mir-6932, mmu-mir-138-2, mmu-mir-291a, mmu-mir-504, mmu-mir-21c, mmu-mir-3073a, mmu-mir-5124a, mmu-mir-3552, mmu-mir-7671, mmu-mir-6924, mmu-mir-12185, mmu-mir-6929, mmu-mir-1905, mmu-mir-196b, mmu-mir-5119, mmu-mir-5126, mmu-mir-6899, mmu-mir-6240,
mmu-mir-3067, mmu-mir-3079, mmu-mir-3081, mmu-mir-6987, mmu-mir-7227, mmu-mir-294, mmu-mir-6236, mmu-mir-7659, mmu-mir-452, mmu-mir-8109, mmu-mir-9768, mmu-mir-200a, mmu-mir-6911, mmu-mir-10a, mmu-mir-107, mmu-mir-466j, mmu-mir-1932, mmu-mir-12192, mmu-mir-378b, mmu-mir-7059, mmu-mir-135b, mmu-mir-7011, mmu-mir-342, mmu-mir-7240, mmu-mir-12201,
mmu-mir-411, mmu-mir-5627, mmu-mir-7085, mmu-mir-1945, mmu-mir-6538, mmu-mir-6941, mmu-mir-7235, mmu-mir-1197, mmu-mir-293, mmu-mir-8096, mmu-mir-7087, mmu-mir-8105, mmu-mir-101c, mmu-mir-7229, mmu-mir-12193, mmu-mir-429, mmu-mir-124b, mmu-mir-7226, mmu-mir-3088, mmu-mir-8120, mmu-mir-219b, mmu-mir-8110, mmu-mir-7076, mmu-mir-301a, mmu-mir-6915,
mmu-mir-379, mmu-mir-290a, mmu-mir-6241, mmu-mir-5136, mmu-mir-21a, mmu-mir-3471-1, mmu-mir-7089, mmu-mir-872, mmu-mir-6973b, mmu-mir-3080, mmu-mir-1912, mmu-mir-7654, mmu-mir-711, mmu-mir-8101, mmu-mir-7212, mmu-mir-7000, mmu-mir-1941, mmu-mir-6927, mmu-mir-9-2, mmu-mir-687, mmu-mir-30e, mmu-mir-6977, mmu-mir-764, mmu-mir-12182, mmu-mir-1946b,
mmu-mir-383, mmu-mir-12205, mmu-mir-5615-1, mmu-mir-6409, mmu-mir-5108, mmu-mir-1895, mmu-mir-5104b, mmu-mir-505, mmu-mir-6967-2, mmu-mir-7062, mmu-mir-3572, mmu-mir-1264, mmu-mir-718, mmu-mir-12186, mmu-mir-7012, mmu-mir-1956, mmu-mir-5129, mmu-mir-7033, mmu-mir-6347, mmu-mir-3105, mmu-mir-12202, mmu-mir-568, mmu-mir-6917, mmu-mir-701, mmu-mir-9769,
mmu-mir-676, mmu-mir-1231, mmu-mir-329, mmu-mir-7044, mmu-mir-804, mmu-mir-291b, mmu-mir-6951, mmu-mir-672, mmu-mir-1902, mmu-mir-3057, mmu-mir-326, mmu-mir-9b-3, mmu-mir-12191, mmu-mir-1249, mmu-mir-3089, mmu-mir-7231, mmu-mir-224, mmu-mir-7237, mmu-mir-1970b, mmu-mir-681, mmu-mir-19a, mmu-mir-146b, mmu-mir-1195, mmu-mir-7088, mmu-mir-758,
mmu-mir-695, mmu-mir-18a, mmu-mir-598, mmu-mir-5620, mmu-mir-6995, mmu-mir-1271, mmu-mir-1894, mmu-mir-698, mmu-mir-200b, mmu-mir-6996, mmu-mir-7086, mmu-mir-3086, mmu-mir-6914, mmu-mir-1934, mmu-mir-3969, mmu-mir-6349, mmu-mir-3063, mmu-mir-12197, mmu-mir-12206, mmu-mir-5135, mmu-mir-17, mmu-mir-692-3, mmu-mir-204, mmu-mir-690, mmu-mir-7039,
mmu-mir-497b, mmu-mir-19b-1, mmu-mir-10b, mmu-mir-6928, mmu-mir-7025, mmu-mir-212, mmu-mir-323, mmu-mir-124-2, mmu-mir-6417, mmu-mir-762, mmu-mir-295, mmu-mir-12180, mmu-mir-7239, mmu-mir-299a, mmu-mir-331, mmu-mir-20a, mmu-mir-8111, mmu-mir-1970c, mmu-mir-12194, mmu-mir-1903, mmu-mir-3475, mmu-mir-6546, mmu-mir-486a, mmu-mir-7053, mmu-mir-448,
mmu-mir-5132, mmu-mir-7040, mmu-mir-3087, mmu-mir-126a, mmu-mir-380, mmu-mir-7048, mmu-mir-3473c, mmu-mir-1911, mmu-mir-6994, mmu-mir-30c-1, mmu-mir-1298, mmu-mir-9b-1, mmu-mir-132, mmu-mir-688, mmu-mir-1901, mmu-mir-8091, mmu-mir-12188, mmu-mir-292a

Level 2: binding at a promoter supported by high-throughput data (427):
mmu-let-7a-1, mmu-let-7b, mmu-let-7c-2, mmu-let-7d, mmu-let-7e, mmu-let-7f-1, mmu-let-7f-2, mmu-let-7g, mmu-let-7i, mmu-mir-101a, mmu-mir-101b, mmu-mir-103-1, mmu-mir-103-2, mmu-mir-106a, mmu-mir-1190, mmu-mir-1191a, mmu-mir-1192, mmu-mir-125a, mmu-mir-128-1, mmu-mir-1291, mmu-mir-1306, mmu-mir-130a, mmu-mir-130b, mmu-mir-139, mmu-mir-140,
mmu-mir-141, mmu-mir-147, mmu-mir-148a, mmu-mir-148b, mmu-mir-149, mmu-mir-151, mmu-mir-152, mmu-mir-155, mmu-mir-15a, mmu-mir-15b, mmu-mir-16-1, mmu-mir-16-2, mmu-mir-1668, mmu-mir-181c, mmu-mir-181d, mmu-mir-182, mmu-mir-183, mmu-mir-1843a, mmu-mir-1843b, mmu-mir-185, mmu-mir-186, mmu-mir-188, mmu-mir-1892, mmu-mir-1893, mmu-mir-1898,
mmu-mir-18b, mmu-mir-1907, mmu-mir-191, mmu-mir-1927, mmu-mir-1929, mmu-mir-1930, mmu-mir-1931, mmu-mir-1933, mmu-mir-1936, mmu-mir-1938, mmu-mir-193a, mmu-mir-193b, mmu-mir-1942, mmu-mir-1943, mmu-mir-1947, mmu-mir-1948, mmu-mir-1949, mmu-mir-1950, mmu-mir-1958, mmu-mir-1960, mmu-mir-1962, mmu-mir-1966, mmu-mir-1967, mmu-mir-1968, mmu-mir-1981,
mmu-mir-1982, mmu-mir-19b-2, mmu-mir-1b, mmu-mir-200c, mmu-mir-203, mmu-mir-207, mmu-mir-20b, mmu-mir-2137, mmu-mir-218-1, mmu-mir-22, mmu-mir-23a, mmu-mir-23b, mmu-mir-24-1, mmu-mir-24-2, mmu-mir-26a-1, mmu-mir-26a-2, mmu-mir-26b, mmu-mir-27a, mmu-mir-27b, mmu-mir-2861, mmu-mir-28a, mmu-mir-29b-2, mmu-mir-29c, mmu-mir-301b, mmu-mir-3058,
mmu-mir-3060, mmu-mir-3061, mmu-mir-3064, mmu-mir-3066, mmu-mir-3068, mmu-mir-3069, mmu-mir-3075, mmu-mir-3076, mmu-mir-3077, mmu-mir-3082, mmu-mir-3084-1, mmu-mir-3084-2, mmu-mir-3091, mmu-mir-3092, mmu-mir-3093, mmu-mir-3094, mmu-mir-3095, mmu-mir-3097, mmu-mir-30d, mmu-mir-31, mmu-mir-3101, mmu-mir-3103, mmu-mir-3106, mmu-mir-3108, mmu-mir-3109,
mmu-mir-3112, mmu-mir-3113, mmu-mir-32, mmu-mir-320, mmu-mir-322, mmu-mir-33, mmu-mir-330, mmu-mir-335, mmu-mir-338, mmu-mir-339, mmu-mir-340, mmu-mir-343, mmu-mir-345, mmu-mir-3473a, mmu-mir-3473d, mmu-mir-3473e, mmu-mir-3473f, mmu-mir-3473g, mmu-mir-3474, mmu-mir-34b, mmu-mir-34c, mmu-mir-350, mmu-mir-351, mmu-mir-3535, mmu-mir-3618,
mmu-mir-362, mmu-mir-363, mmu-mir-365-1, mmu-mir-375, mmu-mir-378a, mmu-mir-3960, mmu-mir-3971, mmu-mir-425, mmu-mir-449a, mmu-mir-449b, mmu-mir-449c, mmu-mir-450a-1, mmu-mir-450a-2, mmu-mir-450b, mmu-mir-466q, mmu-mir-486b, mmu-mir-489, mmu-mir-491, mmu-mir-500, mmu-mir-501, mmu-mir-503, mmu-mir-5046, mmu-mir-5098, mmu-mir-5100, mmu-mir-5101,
mmu-mir-5106, mmu-mir-5113, mmu-mir-5116, mmu-mir-5122, mmu-mir-5123, mmu-mir-5125, mmu-mir-5128, mmu-mir-5130, mmu-mir-5131, mmu-mir-5133, mmu-mir-5134, mmu-mir-532, mmu-mir-542, mmu-mir-546, mmu-mir-5616, mmu-mir-5617, mmu-mir-5618, mmu-mir-5619, mmu-mir-5621, mmu-mir-5622, mmu-mir-5623, mmu-mir-5624, mmu-mir-5709, mmu-mir-5710, mmu-mir-574,
mmu-mir-592, mmu-mir-6336, mmu-mir-6345, mmu-mir-6353, mmu-mir-6371, mmu-mir-6374, mmu-mir-6384, mmu-mir-6387, mmu-mir-6391, mmu-mir-6392, mmu-mir-6399, mmu-mir-6400, mmu-mir-6403, mmu-mir-6407, mmu-mir-6418, mmu-mir-6516, mmu-mir-652, mmu-mir-653, mmu-mir-6539, mmu-mir-6541, mmu-mir-664, mmu-mir-6769b, mmu-mir-677, mmu-mir-6896, mmu-mir-6897,
mmu-mir-6898, mmu-mir-6900, mmu-mir-6901, mmu-mir-6902, mmu-mir-6904, mmu-mir-6905, mmu-mir-6907, mmu-mir-6908, mmu-mir-6909, mmu-mir-691, mmu-mir-6910, mmu-mir-6912, mmu-mir-6916, mmu-mir-6918, mmu-mir-6919, mmu-mir-692-1, mmu-mir-6920, mmu-mir-6921, mmu-mir-6922, mmu-mir-6925, mmu-mir-6926, mmu-mir-693, mmu-mir-6930, mmu-mir-6931, mmu-mir-6933,
mmu-mir-6934, mmu-mir-6935, mmu-mir-6936, mmu-mir-6938, mmu-mir-6939, mmu-mir-694, mmu-mir-6940, mmu-mir-6942, mmu-mir-6943, mmu-mir-6944, mmu-mir-6945, mmu-mir-6946, mmu-mir-6947, mmu-mir-6948, mmu-mir-6953, mmu-mir-6954, mmu-mir-6955, mmu-mir-6956, mmu-mir-6958, mmu-mir-6959, mmu-mir-6962, mmu-mir-6963, mmu-mir-6964, mmu-mir-6965, mmu-mir-6967-1,
mmu-mir-6968, mmu-mir-697, mmu-mir-6970, mmu-mir-6971, mmu-mir-6975, mmu-mir-6976, mmu-mir-6979, mmu-mir-6983, mmu-mir-6984, mmu-mir-6986, mmu-mir-6989, mmu-mir-6990, mmu-mir-6991, mmu-mir-6993, mmu-mir-6997, mmu-mir-6998, mmu-mir-6999, mmu-mir-700, mmu-mir-7001, mmu-mir-7002, mmu-mir-7003, mmu-mir-7004, mmu-mir-7005, mmu-mir-7006, mmu-mir-7008,
mmu-mir-7009, mmu-mir-7013, mmu-mir-7015, mmu-mir-7016, mmu-mir-7017, mmu-mir-7018, mmu-mir-702, mmu-mir-7020, mmu-mir-7021, mmu-mir-7022, mmu-mir-7023, mmu-mir-7024, mmu-mir-7026, mmu-mir-7027, mmu-mir-7028, mmu-mir-7029, mmu-mir-7031, mmu-mir-7032, mmu-mir-7034, mmu-mir-7036a, mmu-mir-7036b, mmu-mir-7037, mmu-mir-7038, mmu-mir-704, mmu-mir-7041,
mmu-mir-7042, mmu-mir-7045, mmu-mir-7046, mmu-mir-7049, mmu-mir-705, mmu-mir-7050, mmu-mir-7052, mmu-mir-7056, mmu-mir-7057, mmu-mir-706, mmu-mir-7060, mmu-mir-7061, mmu-mir-7063, mmu-mir-7064, mmu-mir-7065, mmu-mir-7067, mmu-mir-7068, mmu-mir-7069, mmu-mir-7070, mmu-mir-7071, mmu-mir-7073, mmu-mir-7074, mmu-mir-7075, mmu-mir-7077, mmu-mir-7078,
mmu-mir-7079, mmu-mir-7080, mmu-mir-7081, mmu-mir-7082, mmu-mir-7083, mmu-mir-7084, mmu-mir-709, mmu-mir-7090, mmu-mir-7092, mmu-mir-7115, mmu-mir-7116, mmu-mir-7117, mmu-mir-7118, mmu-mir-717, mmu-mir-719, mmu-mir-721, mmu-mir-7213, mmu-mir-7219, mmu-mir-7225, mmu-mir-7236, mmu-mir-7238, mmu-mir-744, mmu-mir-7578, mmu-mir-760, mmu-mir-761,
mmu-mir-763, mmu-mir-7647, mmu-mir-7648, mmu-mir-7650, mmu-mir-7651, mmu-mir-7652, mmu-mir-7653, mmu-mir-7655, mmu-mir-7657, mmu-mir-7658, mmu-mir-7661, mmu-mir-7662, mmu-mir-7663, mmu-mir-7664, mmu-mir-7665, mmu-mir-7666, mmu-mir-7667, mmu-mir-7669, mmu-mir-7670, mmu-mir-7672, mmu-mir-7673, mmu-mir-7674, mmu-mir-7675, mmu-mir-7677, mmu-mir-7682,
mmu-mir-7687, mmu-mir-7a-1, mmu-mir-8090, mmu-mir-8092, mmu-mir-8093, mmu-mir-8094, mmu-mir-8095, mmu-mir-8097, mmu-mir-8098, mmu-mir-8100, mmu-mir-8102, mmu-mir-8104, mmu-mir-8106, mmu-mir-8107, mmu-mir-8108, mmu-mir-8112, mmu-mir-8114, mmu-mir-8118, mmu-mir-873a, mmu-mir-876, mmu-mir-877, mmu-mir-879, mmu-mir-9-1, mmu-mir-92a-2, mmu-mir-96,
mmu-mir-98, mmu-mir-99b

Transcription factor: Tfap2c (transcription factor AP-2, gamma)
